Organism: Danio rerio
Source: Gene Ontology annotations
Aspect: molecular function
Evidence codes: IEA electronic annotation

Genes annotated directly (1):
- dmgdh: enables, IEA

GO term: dimethylglycine dehydrogenase activity
Catalysis of the reaction: N,N-dimethylglycine + electron-transfer flavoprotein + H2O = sarcosine + formaldehyde + reduced electron-transfer flavoprotein.
Identifier: GO:0047865
Parent terms: is a oxidoreductase activity, acting on the CH-NH group of donors, flavin as acceptor
